spinal cord (part 13 of 13)
Mus musculus, Alliance of Genome Resources curated wild-type expression

Identifier: EMAPA:17577
Parent terms: part of central nervous system
Child terms with annotated genes: spinal cord floor plate (170); spinal cord lateral wall (1564); spinal cord roof plate (63); tail spinal cord (23); spinal cord meninges (141); spinal cord lumen (5); spinal cord central canal (38); spinal cord ependymal layer (7); spinal cord gray matter (279); spinal cord vascular element (22); spinal cord white matter (102); spinal cord region (164); cauda equina (4); spinal cord column (14)
Aspect: anatomical structure
Further genes annotated only to more specific terms: 707

Genes expressed here, continued:
- Asl: (TS22, RNA in situ) PMID:14681479
- Mup5: (TS23, RNA in situ) PMID:21267068
- Ghr: (TS28, knock-in reporter) PMID:24194600; (TS23, RNA in situ) PMID:16602821; 2 more
- Dlg3 (discs large MAGUK scaffold protein 3): (TS28, RNA in situ) PMID:16602821; (TS23, RNA in situ) PMID:16602821
- Nhlh2: (TS21, RNA in situ) PMID:15618518; (TS20, RNA in situ) PMID:1633105; 1 more
- Lasp1: (TS21, RNA in situ) PMID:15618518; (TS27, RNA in situ) PMID:15618518
- Epha8: (TS23, RNA in situ) PMID:16602821; (TS28, RNA in situ) PMID:16602821; 1 more
- Wdr7 (WD repeat domain 7): (TS23, RNA in situ) PMID:21267068
- Colgalt2: (TS23, RNA in situ) PMID:16602821; (TS28, RNA in situ) PMID:16602821
- Pde4dip: (TS22, RNA in situ) PMID:14681479
- Tcf7l1: (TS27, RNA in situ) PMID:15618518; (TS22, RNA in situ) PMID:14681479; 2 more
- Tmco6: (TS28, knock-in reporter) PMID:24194600
- Gria2: (TS26, immunohistochemistry) PMID:10531433; (TS28, RNA in situ) PMID:16602821; 3 more
- Rbm10: (TS27, RNA in situ) PMID:16033648; (TS21, RNA in situ) PMID:16033648
- Reln: (TS22, immunohistochemistry) PMID:10880573; (TS25, RNA in situ) PMID:10328932; 7 more
- Psma6 (proteasome subunit alpha 6): (TS23, RNA in situ) PMID:16602821; (TS28, RNA in situ) PMID:16602821
- Zdhhc23: (TS28, knock-in reporter) PMID:24194600
- Lrp12: (TS28, RNA in situ) PMID:16602821; (TS23, RNA in situ) PMID:16602821; 1 more
- Fam216a: (TS23, RNA in situ) PMID:21267068
- Tspo: (TS28, RT-PCR) PMID:19729679; (TS28, RNA in situ) PMID:16602821; 1 more
- Bub1: (TS22, RNA in situ) PMID:14681479
- Urb1: (TS22, RNA in situ) PMID:12466854
- Atp6v1h: (TS23, RNA in situ) PMID:21267068; (TS22, RNA in situ) PMID:14681479
- Gpr37l1: (TS28, RNA in situ) PMID:27881777
- Got1: (TS28, knock-in reporter) PMID:24194600; (TS22, RNA in situ) PMID:14681479; 1 more
- Rsrp1: (TS23, RNA in situ) PMID:16602821; (TS28, RNA in situ) PMID:16602821
- Plppr3: (TS23, RNA in situ) PMID:21267068
- Arpc5l: (TS28, knock-in reporter) PMID:24194600
- Rsph1: (TS22, RNA in situ) PMID:14681479
- Nin: (TS28, knock-in reporter) PMID:24194600
- Drr1: (TS27, RT-PCR) PMID:27381259
- Ccdc163: (TS28, RNA in situ) PMID:16602821; (TS23, RNA in situ) PMID:16602821
- Trnau1ap: (TS21, RNA in situ) PMID:16033648; (TS27, RNA in situ) PMID:16033648
- Mir103-1: (TS20, RNA in situ) PMID:20558326
- Trim5: (TS23, RNA in situ) PMID:16602821; (TS28, RNA in situ) PMID:16602821
- Ccdc88c: (TS28, knock-in reporter) PMID:24194600
- Chrm1: (TS28, RNA in situ) PMID:16602821; (TS23, RNA in situ) PMID:16602821
- Rnf166: (TS24, RNA in situ) PMID:33130818; (TS26, RNA in situ) PMID:33130818
- Krt18: (TS28, RNA in situ) PMID:16602821
- Asb5: (TS28, RNA in situ) PMID:16602821; (TS23, RNA in situ) PMID:16602821
- Ube2h: (TS28, RT-PCR)
- Ethe1: (TS28, knock-in reporter) PMID:24194600
- Hhex: (TS21, RNA in situ) PMID:15618518; (TS23, RNA in situ) PMID:16602821; 1 more
- Leng8: (TS23, RNA in situ) PMID:16602821; (TS28, RNA in situ) PMID:16602821
- D630045J12Rik: (TS28, RNA in situ) PMID:16602821; (TS23, RNA in situ) PMID:16602821; 1 more
- Celf5 (CUGBP, Elav-like family member 5): (TS21, RNA in situ) PMID:16033648; (TS27, RNA in situ) PMID:16033648
- Cux2: (TS21, RNA in situ) PMID:15618518
- Smpd1: (TS22, RNA in situ) PMID:14681479
- Ireb2: (TS28, RT-PCR) PMID:23135277
- Ackr3: (TS23, RNA in situ) PMID:16602821; (TS28, RNA in situ) PMID:16602821
- Adad2: (TS21, RNA in situ) PMID:16033648
- Adcy2: (TS22, RNA in situ) PMID:14681479; (TS28, RNA in situ) PMID:16602821; 1 more
- Cisd2: (TS28, RNA in situ) PMID:16602821; (TS23, RNA in situ) PMID:16602821
- Hif3a: (TS28, RT-PCR) PMID:19642194; (TS27, RT-PCR) PMID:19642194; 1 more
- Gramd4: (TS23, RNA in situ) PMID:21267068
- Zic1: (TS28, RNA in situ) PMID:16602821; (TS23, RNA in situ) PMID:16602821; 1 more
- Gja1: (TS22, RNA in situ) PMID:14681479; (TS21, immunohistochemistry) PMID:1315676; 1 more
- Fbxl5: (TS23, RNA in situ) PMID:16602821; (TS28, RT-PCR) PMID:23135277; 1 more
- Gli3: (TS28, RNA in situ) PMID:16602821; (TS23, RNA in situ) PMID:16602821
- Rp9 (retinitis pigmentosa 9 (human)): (TS28, knock-in reporter) PMID:24194600
- Lypd6: (TS28, RNA in situ) PMID:16602821; (TS23, RNA in situ) PMID:16602821
- Inpp4b: (TS22, RNA in situ) PMID:14681479
- Cldn12: (TS28, knock-in reporter) PMID:24194600
- Mpp2: (TS28, knock-in reporter) PMID:24194600
- Fblim1 (filamin binding LIM protein 1): (TS27, RNA in situ) PMID:15618518; (TS21, RNA in situ) PMID:15618518
- Ptpru: (TS28, knock-in reporter) PMID:24194600; (TS22, RNA in situ) PMID:14681479; 1 more
- Lta4h: (TS22, RNA in situ) PMID:14681479
- Lhx3: (TS20, immunohistochemistry) PMID:25826454; (TS20, immunohistochemistry) PMID:27568519; 9 more
- Hipk2: (TS22, RNA in situ) PMID:14681479; (TS24, northern) PMID:11798164
- Dpf3: (TS27, RNA in situ) PMID:15618518; (TS21, RNA in situ) PMID:15618518; 2 more
- Hlf: (TS22, RNA in situ) PMID:14681479
- H2ax: (TS22, immunohistochemistry) PMID:27798842
- Syt13: (TS22, RNA in situ) PMID:14681479
- Doc2g: (TS23, RNA in situ) PMID:16602821; (TS28, RNA in situ) PMID:16602821
- Kyat1: (TS23, RNA in situ) PMID:21267068; (TS22, RNA in situ) PMID:14681479
- Pdk3: (TS22, RNA in situ) PMID:14681479
- Eif5 (eukaryotic translation initiation factor 5): (TS21, RNA in situ) PMID:15618518
- Ccr5: (TS28, RNA in situ) PMID:16602821; (TS23, RNA in situ) PMID:16602821; 1 more
- Oaz1: (TS28, RT-PCR)
- Psmg1: (TS23, RNA in situ) PMID:16602821; (TS22, RNA in situ) PMID:12466854; 1 more
- Siah1b (siah E3 ubiquitin protein ligase 1B): (TS22, RNA in situ) PMID:14681479
- Slc50a1: (TS28, knock-in reporter) PMID:24194600
- Sf1: (TS23, RNA in situ) PMID:16602821; (TS21, RNA in situ) PMID:16033648; 2 more
- Pcmtd1: (TS23, RNA in situ) PMID:21267068
- Gjb2 (gap junction protein, beta 2): (TS22, RNA in situ) PMID:14681479
- Ywhaq (tyrosine 3-monooxygenase/tryptophan 5-monooxygenase activation protein theta): (TS28, RT-PCR)
- Kmt2c: (TS22, RNA in situ) PMID:16459028
- Maoa: (TS28, RNA in situ) PMID:16602821; (TS23, RNA in situ) PMID:16602821; 1 more
- Chst2: (TS22, RNA in situ) PMID:14681479
- Fam53b: (TS28, knock-in reporter) PMID:24194600
- Ap3s2: (TS28, knock-in reporter) PMID:24194600
- Camk4: (TS28, RNA in situ) PMID:16602821; (TS28, RT-PCR); 1 more
- Ptma: (TS28, knock-in reporter) PMID:24194600; (TS28, RNA in situ) PMID:16602821; 1 more
- Carf: (TS28, knock-in reporter) PMID:24194600
- Akap10 (A kinase anchor protein 10): (TS28, RNA in situ) PMID:16602821; (TS28, knock-in reporter) PMID:24194600; 1 more
- Trmt1l: (TS24, knock-in reporter) PMID:17198746
- Abcb1a: (TS28, RNA in situ) PMID:16602821; (TS23, RNA in situ) PMID:16602821; 1 more
- Timp2: (TS28, RT-PCR) PMID:16985004
- Axl: (TS28, RNA in situ) PMID:16602821; (TS28, RT-PCR); 2 more
- Arpp21: (TS28, RNA in situ) PMID:16602821; (TS23, RNA in situ) PMID:21267068; 1 more
- Zbtb20: (TS22, RNA in situ) PMID:14681479; (TS22, RNA in situ) PMID:17953485; 4 more
- Uqcc1: (TS20, RNA in situ) PMID:11118897
- Prelp: (TS28, knock-in reporter) PMID:24194600
- Nradd: (TS27, immunohistochemistry) PMID:19407813
- Gadd45g: (TS22, RNA in situ) PMID:14681479
- Ndufv3: (TS22, RNA in situ) PMID:12466854
- Tmem44: (TS23, RNA in situ) PMID:21267068
- Emx2 (empty spiracles homeobox 2): (TS22, RT-PCR) PMID:10804179; (TS27, RNA in situ) PMID:15618518; 3 more
- Nutf2: (TS28, knock-in reporter) PMID:24194600
- Adam11: (TS28, RNA in situ) PMID:16602821; (TS28, RNA in situ) PMID:12088751; 4 more
- Cln8: (TS23, RNA in situ) PMID:16602821; (TS28, RNA in situ) PMID:16602821
- Gucy1a1: (TS22, RNA in situ) PMID:14681479; (TS20, RT-PCR) PMID:17954614
- Samd14: (TS23, RNA in situ) PMID:21267068
- Nkd1: (TS28, RNA in situ) PMID:16602821; (TS23, RNA in situ) PMID:16602821; 1 more
- Tac2: (TS28, RNA in situ) PMID:16602821; (TS28, RT-PCR)
- Runx1t1: (TS28, RNA in situ) PMID:16602821; (TS20, RNA in situ) PMID:19243017; 2 more
- Dusp2: (TS28, RNA in situ) PMID:16602821; (TS23, RNA in situ) PMID:16602821
- Med28: (TS28, knock-in reporter) PMID:24194600
- Pitpnm1 (phosphatidylinositol transfer protein, membrane-associated 1): (TS23, RNA in situ) PMID:16602821; (TS23, RNA in situ) PMID:21267068; 1 more
- Ntn3 (netrin 3): (TS22, RNA in situ) PMID:10366627; (TS20, RNA in situ) PMID:10366627
- Slc16a14: (TS22, RNA in situ) PMID:14681479
- Sall4: (TS23, RNA in situ) PMID:16602821; (TS28, RNA in situ) PMID:16602821
- Ttyh2: (TS23, RNA in situ) PMID:21267068
- Mkx: (TS20, RNA in situ) PMID:16824806
- Tulp3 (TUB like protein 3): (TS28, knock-in reporter) PMID:24194600
- Creld2 (cysteine-rich with EGF-like domains 2): (TS28, knock-in reporter) PMID:24194600
- Bbs4: (TS23, RNA in situ) PMID:16602821; (TS28, RNA in situ) PMID:16602821; 1 more
- Hnrnpa1: (TS27, RNA in situ) PMID:16033648; (TS26, western) PMID:16236758; 3 more
- Xpr1: (TS23, RNA in situ) PMID:21267068
- Slit2: (TS20, RNA in situ) PMID:10349621; (TS22, RNA in situ) PMID:14681479
- Pla2g4b: (TS22, RNA in situ) PMID:14681479
- Rtn4r: (TS28, RT-PCR) PMID:14614146; (TS28, knock-in reporter) PMID:24194600; 1 more
- Eya1: (TS20, RNA in situ) PMID:9006082
- Kank1: (TS23, RNA in situ) PMID:21267068
- Gapdh: (TS22, RNA in situ) PMID:14681479; (TS22, RNA in situ) PMID:17626619
- Rnf19a (ring finger protein 19A): (TS27, RNA in situ) PMID:15618518
- Ncs1: (TS28, western) PMID:9030700
- Hemgn: (TS28, knock-in reporter) PMID:24194600
- Rbm15: (TS21, RNA in situ) PMID:16033648
- Serpinf1: (TS23, RNA in situ) PMID:16602821; (TS22, RNA in situ) PMID:14681479; 1 more
- Nek2: (TS28, knock-in reporter) PMID:24194600
- Gpr26: (TS28, RNA in situ) PMID:17363172
- Mrps25: (TS28, knock-in reporter) PMID:24194600
- Mapk9: (TS23, RNA in situ) PMID:21267068
- Itpkb: (TS22, RNA in situ) PMID:14681479
- Mrpl47: (TS28, knock-in reporter) PMID:24194600
- Svop: (TS23, RNA in situ) PMID:21267068; (TS24, RNA in situ) PMID:19013223; 2 more
- Calcr: (TS23, RT-PCR) PMID:9886862; (TS28, RT-PCR) PMID:9886862
- Gabarap: (TS26, immunohistochemistry) PMID:10900017
- Gm5094: (TS23, RNA in situ) PMID:21267068
- Foxo1: (TS28, knock-in reporter) PMID:24194600; (TS28, RNA in situ) PMID:16602821; 1 more
- Gucy2c: (TS20, RT-PCR) PMID:17954614
- Hmgb3: (TS21, RNA in situ) PMID:15618518
- Mpp3: (TS23, RNA in situ) PMID:21267068
- Fabp4: (TS28, RNA in situ) PMID:16602821; (TS23, RNA in situ) PMID:16602821
- Iglon5 (IgLON family member 5): (TS27, RNA in situ) PMID:34599206; (TS27, RNA in situ) PMID:25826454; 5 more
- Abcg2: (TS28, knock-in reporter) PMID:24194600
- Nckap1: (TS23, RNA in situ) PMID:21267068; (TS23, RNA in situ) PMID:16602821; 2 more
- Spin1: (TS28, knock-in reporter) PMID:24194600
- Rras: (TS28, RT-PCR)
- Hmx2: (TS21, knock-in reporter) PMID:11748138; (TS20, knock-in reporter) PMID:11748138; 3 more
- Mlxipl: (TS20, RNA in situ) PMID:11230181; (TS21, RNA in situ) PMID:15618518
- Zfp292: (TS21, RNA in situ) PMID:15618518
- Glra1: (TS23, RNA in situ) PMID:7891186
- Cep97 (centrosomal protein 97): (TS28, knock-in reporter) PMID:24194600
- Crim1 (cysteine rich transmembrane BMP regulator 1): (TS23, RNA in situ) PMID:10642437; (TS23, RNA in situ) PMID:16602821; 4 more
- Ankk1: (TS28, western) PMID:19853839; (TS28, RT-PCR) PMID:19853839; 2 more
- Vasn: (TS22, knock-in reporter) PMID:22426063
- Rnmt: (TS28, knock-in reporter) PMID:24194600
- Hoxd8: (TS20, RNA in situ) PMID:1982431
- Tcf3: (TS26, RT-PCR) PMID:32266943; (TS21, RNA in situ) PMID:15618518
- Slc38a10 (solute carrier family 38, member 10): (TS22, RNA in situ) PMID:14681479
- Dppa3: (TS28, RNA in situ) PMID:16602821; (TS23, RNA in situ) PMID:16602821
- Acot2: (TS22, RNA in situ) PMID:14681479
- Sap18: (TS27, RNA in situ) PMID:15618518; (TS21, RNA in situ) PMID:15618518
- Kcng4: (TS28, knock-in reporter) PMID:24194600
- Tnni1 (troponin I, skeletal, slow 1): (TS28, knock-in reporter) PMID:24194600
- Zfp7: (TS23, RNA in situ) PMID:21267068
- Arvcf: (TS28, RNA in situ) PMID:16602821; (TS23, RNA in situ) PMID:16602821; 1 more
- Cbr3: (TS22, RNA in situ) PMID:12466854
- Abhd5: (TS28, RNA in situ) PMID:16602821; (TS23, RNA in situ) PMID:16602821
- Fras1: (TS21, immunohistochemistry) PMID:17251066
- Sox5: (TS28, RT-PCR); (TS27, RNA in situ) PMID:15618518; 3 more
- Osbpl2 (oxysterol binding protein-like 2): (TS28, RT-PCR) PMID:12215260
- Mapk1: (TS28, RT-PCR); (TS22, RNA in situ) PMID:14681479
- Cebpz: (TS28, RT-PCR)
- Bltp2: (TS23, RNA in situ) PMID:21267068
- Cadm1 (cell adhesion molecule 1): (TS28, RNA in situ) PMID:16602821; (TS23, RNA in situ) PMID:21267068; 2 more
- Syt3: (TS22, RNA in situ) PMID:14681479; (TS23, RNA in situ) PMID:21267068
- Ngfr: (TS22, RNA in situ) PMID:14681479; (TS23, RNA in situ) PMID:16602821; 2 more
- Rnase1: (TS28, RT-PCR)
- Mtch2: (TS28, knock-in reporter) PMID:24194600
- Nf1: (TS20, RNA in situ) PMID:19243017; (TS28, RT-PCR)
- Polr1d: (TS22, RNA in situ) PMID:14681479; (TS23, RNA in situ) PMID:21267068
- Cant1 (calcium activated nucleotidase 1): (TS22, RNA in situ) PMID:14681479
- Lmf1: (TS21, RT-PCR) PMID:25302068; (TS26, RT-PCR) PMID:25302068; 1 more
- Mthfd1: (TS22, RNA in situ) PMID:14681479; (TS20, immunohistochemistry) PMID:17111379
- St6galnac5: (TS22, RNA in situ) PMID:14681479
- Prps2: (TS28, RNA in situ) PMID:16602821; (TS23, RNA in situ) PMID:16602821
- Dab1: (TS22, RNA in situ) PMID:14681479; (TS23, RNA in situ) PMID:16602821; 1 more
- Cacna2d2: (TS21, RNA in situ) PMID:15331424; (TS28, RNA in situ) PMID:16602821; 1 more
- Pde8a (phosphodiesterase 8A): (TS28, knock-in reporter) PMID:24194600
- Sigmar1: (TS20, RNA in situ) PMID:14622179
- Csmd1: (TS23, RNA in situ) PMID:16547280
- Slc17a6: (TS20, RT-PCR) PMID:38280229; (TS23, RNA in situ) PMID:21267068; 1 more
- Aldh6a1 (aldehyde dehydrogenase family 6, subfamily A1): (TS22, RNA in situ) PMID:14681479; (TS23, RNA in situ) PMID:16602821; 1 more
- Cdh10: (TS28, knock-in reporter) PMID:24194600; (TS22, RNA in situ) PMID:14681479
- Uqcr10: (TS22, RNA in situ) PMID:14681479
- Phf3: (TS28, RNA in situ) PMID:16602821; (TS23, RNA in situ) PMID:16602821
- Rpgr: (TS23, RNA in situ) PMID:21267068
- Capn7: (TS28, knock-in reporter); (TS28, RT-PCR)
- Gmppa: (TS28, RNA in situ) PMID:16602821; (TS23, RNA in situ) PMID:16602821
- Epha5: (TS22, RNA in situ) PMID:9221918; (TS28, knock-in reporter) PMID:17952132; 6 more
- Disp2: (TS23, RNA in situ) PMID:21267068
- Polr3h: (TS22, RNA in situ) PMID:14681479
- Cxcl12: (TS28, knock-in reporter) PMID:24194600; (TS28, RNA in situ) PMID:16602821; 4 more
- Mtnr1b: (TS28, knock-in reporter) PMID:24194600
- Pacsin3: (TS28, RNA in situ) PMID:16602821; (TS23, RNA in situ) PMID:16602821
- Psph: (TS22, RNA in situ) PMID:14681479
- Rcan2: (TS23, RNA in situ) PMID:16602821; (TS28, RNA in situ) PMID:16602821
- Pja1: (TS21, RNA in situ) PMID:15618518
- Ggnbp2: (TS21, RNA in situ) PMID:15618518
- Jak3: (TS28, RT-PCR)
- Gtf2ird1: (TS23, knock-in reporter) PMID:17239664; (TS20, immunohistochemistry) PMID:12971990; 5 more
- Dnajc15: (TS28, knock-in reporter) PMID:24194600
- Apobec3 (apolipoprotein B mRNA editing enzyme, catalytic polypeptide 3): (TS22, RNA in situ) PMID:14681479
- Ranbp2: (TS28, western) PMID:31427429; (TS26, western) PMID:31427429; 2 more
- Ctsd (cathepsin D): (TS28, RNA in situ) PMID:16602821; (TS23, RNA in situ) PMID:16602821
- Pygb: (TS22, RNA in situ) PMID:14681479; (TS23, RNA in situ) PMID:16602821; 1 more
- Hbs1l: (TS28, western) PMID:30707697
- Rnf149: (TS22, RNA in situ) PMID:14681479
- Mfap2: (TS28, RNA in situ) PMID:16602821; (TS23, RNA in situ) PMID:16602821
- Nbr1 (NBR1, autophagy cargo receptor): (TS28, knock-in reporter) PMID:24194600; (TS23, RNA in situ) PMID:16602821; 1 more
- Cldn14: (TS22, RNA in situ) PMID:12466854
- Dok1: (TS23, RNA in situ) PMID:16602821; (TS28, RNA in situ) PMID:16602821
- Cops6: (TS27, RNA in situ) PMID:15618518
- Sumo1: (TS28, knock-in reporter) PMID:24194600
- Nipbl (NIPBL cohesin loading factor): (TS22, RNA in situ) PMID:14681479
- Sptssb: (TS28, knock-in reporter) PMID:24194600
- Bmyc: (TS28, RNA in situ) PMID:16602821; (TS23, RNA in situ) PMID:16602821
- Lgals3: (TS28, knock-in reporter) PMID:24194600; (TS28, RT-PCR) PMID:11005868
- Map2k7 (mitogen-activated protein kinase kinase 7): (TS20, RNA in situ) PMID:9405446
- Pnrc1: (TS22, RNA in situ) PMID:14681479
- Sp3 (trans-acting transcription factor 3): (TS21, RNA in situ) PMID:15618518
- Aldh7a1: (TS23, RNA in situ) PMID:16602821; (TS22, RNA in situ) PMID:14681479; 1 more
- Rps6ka1: (TS28, RNA in situ) PMID:16602821; (TS23, RNA in situ) PMID:16602821
- Tek: (TS23, RNA in situ) PMID:16602821; (TS28, RNA in situ) PMID:16602821
- F2rl1: (TS23, RNA in situ) PMID:16602821; (TS28, RNA in situ) PMID:16602821
- Dpm2: (TS28, knock-in reporter) PMID:24194600
- Cyp2j9: (TS22, RNA in situ) PMID:14681479
- Klf3: (TS21, RNA in situ) PMID:15618518; (TS28, RT-PCR)
- Actr10: (TS22, RNA in situ) PMID:14681479
- Prkaa2: (TS28, immunohistochemistry) PMID:10098881; (TS28, knock-in reporter) PMID:24194600
- Clca3a1: (TS28, RT-PCR) PMID:19210762
- Itgb2: (TS28, RT-PCR)
- Ran: (TS21, RNA in situ) PMID:11900983; (TS26, RNA in situ) PMID:20028981
- Cntnap5a: (TS23, RNA in situ) PMID:18949514
- Kif2a: (TS23, RNA in situ) PMID:21267068
- E2f8: (TS28, RNA in situ) PMID:16602821; (TS23, RNA in situ) PMID:16602821
- Kif5b: (TS22, RNA in situ) PMID:14681479
- Slc4a10: (TS26, RNA in situ) PMID:15567717; (TS22, RNA in situ) PMID:15567717; 1 more
- Phc3: (TS28, knock-in reporter) PMID:24194600
- Brdt (bromodomain, testis-specific): (TS28, RNA in situ) PMID:16602821; (TS23, RNA in situ) PMID:16602821
- Artn: (TS23, RNA in situ) PMID:16602821; (TS28, RNA in situ) PMID:16602821
- Ccdc28a: (TS28, knock-in reporter) PMID:24194600
- Rdx: (TS28, knock-in reporter) PMID:24194600
- Thsd7a: (TS28, RNA in situ) PMID:16602821; (TS28, knock-in reporter) PMID:24194600; 1 more
- Mars1: (TS22, RNA in situ) PMID:14681479
- Mrps18c: (TS28, knock-in reporter) PMID:24194600
- Fktn: (TS28, RNA in situ) PMID:16602821; (TS20, RNA in situ) PMID:12408965; 3 more
- Ess2 (ess-2 splicing factor): (TS22, RNA in situ) PMID:9499415; (TS28, RT-PCR) PMID:14614146; 2 more
- Cpt1a (carnitine palmitoyltransferase 1a, liver): (TS22, RNA in situ) PMID:14681479
- Calca: (TS27, immunohistochemistry) PMID:11683995; (TS27, immunohistochemistry) PMID:26858598; 1 more
- Ferd3l: (TS26, RT-PCR) PMID:11472856; (TS21, RNA in situ) PMID:12217327; 2 more
- Igf1: (TS28, RNA in situ) PMID:16602821; (TS22, RNA in situ) PMID:14681479; 1 more
- Fscn1: (TS28, knock-in reporter) PMID:24194600; (TS24, RNA in situ) PMID:15465486; 1 more
- Prpf40a: (TS28, RNA in situ) PMID:16602821; (TS23, RNA in situ) PMID:16602821; 1 more
- Khk: (TS28, RNA in situ) PMID:16602821; (TS23, RNA in situ) PMID:16602821
- Pank3: (TS28, knock-in reporter) PMID:24194600; (TS22, RNA in situ) PMID:14681479
- Irx2 (Iroquois homeobox 2): (TS20, RNA in situ) PMID:11520674; (TS22, RNA in situ) PMID:14681479
- Elmo1: (TS23, RNA in situ) PMID:16602821; (TS28, RNA in situ) PMID:16602821
- Mnt: (TS21, RNA in situ) PMID:15618518
- Gdpd5: (TS23, RNA in situ) PMID:21267068
- Efnb1: (TS28, RNA in situ) PMID:16602821; (TS20, immunohistochemistry) PMID:27035151; 4 more
- Lims1: (TS28, RNA in situ) PMID:16602821; (TS23, RNA in situ) PMID:16602821
- P2ry1: (TS28, RT-PCR)
- Cd9: (TS28, immunohistochemistry) PMID:8838570
- Mtr: (TS22, RNA in situ) PMID:14681479
- Agrn: (TS26, RNA in situ) PMID:11018052; (TS26, knock-in reporter) PMID:11018052
- Rax: (TS27, RNA in situ) PMID:15618518
- Ctps2: (TS22, RNA in situ) PMID:14681479
- Rps29: (TS28, RT-PCR)
- Fcho1: (TS23, RNA in situ) PMID:21267068
- Sema5b: (TS23, RNA in situ) PMID:8812066
- Zhx3: (TS22, RNA in situ) PMID:14681479; (TS28, knock-in reporter) PMID:24194600
- Exd2: (TS23, RNA in situ) PMID:21267068
- Ccr8: (TS28, RNA in situ) PMID:16602821
- Tjp1: (TS23, RNA in situ) PMID:21267068; (TS28, RT-PCR)
- Smap2: (TS23, RNA in situ) PMID:21267068
- Tmtc4: (TS28, knock-in reporter) PMID:24194600
- Mad2l1: (TS21, RNA in situ) PMID:15618518
- Lss: (TS26, RT-PCR) PMID:32266943; (TS28, knock-in reporter) PMID:24194600; 2 more
- Ghitm: (TS22, RNA in situ) PMID:14681479
- Wnk1: (TS23, RNA in situ) PMID:23451271; (TS23, RNA in situ) PMID:16602821; 5 more
- Klk1b4: (TS28, RNA in situ) PMID:16602821; (TS23, RNA in situ) PMID:16602821
- Lrpap1: (TS23, RNA in situ) PMID:16602821; (TS28, RNA in situ) PMID:16602821
- Ret (ret proto-oncogene): (TS27, RNA in situ) PMID:10860579; (TS27, RNA in situ) PMID:15618518; 13 more
- Npr3: (TS23, RNA in situ) PMID:16602821; (TS28, RNA in situ) PMID:16602821
- Bco1: (TS22, RNA in situ) PMID:14681479
- Snx12: (TS28, western) PMID:22109349
- Ptpn12: (TS24, RNA in situ) PMID:15226823
- Gpx2: (TS20, RNA in situ) PMID:21323725
- Sox12: (TS22, RNA in situ) PMID:18403418; (TS26, RNA in situ) PMID:18403418; 1 more
- Zfp553: (TS21, RNA in situ) PMID:15618518
- Nptn: (TS28, knock-in reporter) PMID:24194600; (TS23, RNA in situ) PMID:25826454
- Kcnh1: (TS28, RT-PCR)
- Ncoa7: (TS28, RT-PCR) PMID:26668325; (TS28, knock-in reporter) PMID:24194600
- Hmg20b: (TS21, RNA in situ) PMID:15618518
- Rdh5: (TS22, RNA in situ) PMID:14681479
- Zfpl1: (TS28, knock-in reporter) PMID:24194600
- Nos2: (TS28, RT-PCR); (TS20, RT-PCR) PMID:17954614
- Pigh (phosphatidylinositol glycan anchor biosynthesis, class H): (TS28, knock-in reporter) PMID:24194600
- Nrp1: (TS20, RNA in situ) PMID:8575331; (TS20, RNA in situ) PMID:11688557; 4 more
- Elof1: (TS28, knock-in reporter) PMID:24194600
- Kif1a: (TS28, western) PMID:9115736
- Grin2a: (TS23, RNA in situ) PMID:16602821; (TS28, RNA in situ) PMID:16602821; 1 more
- Eif3c: (TS28, RNA in situ) PMID:16602821; (TS23, RNA in situ) PMID:16602821
- Inmt: (TS22, RNA in situ) PMID:14681479
- Ctsa: (TS22, RNA in situ) PMID:14681479
- Dynll1: (TS28, RNA in situ) PMID:16602821; (TS23, RNA in situ) PMID:16602821
- Hunk: (TS22, RNA in situ) PMID:12466854
- Arhgap39: (TS23, RNA in situ) PMID:21267068
- Ets1: (TS27, RNA in situ) PMID:15618518; (TS22, RNA in situ) PMID:14681479
- Ptchd1: (TS23, RT-PCR) PMID:28416808; (TS21, RT-PCR) PMID:28416808; 2 more
- Aldh4a1: (TS22, RNA in situ) PMID:14681479
- Tiprl (TIP41, TOR signalling pathway regulator-like (S. cerevisiae)): (TS28, knock-in reporter) PMID:24194600
- Dgcr8: (TS28, RT-PCR) PMID:14614146; (TS23, RNA in situ) PMID:16602821; 1 more
- Atp5mk: (TS28, knock-in reporter) PMID:24194600
- Exoc4: (TS23, RNA in situ) PMID:21267068
- Dusp14: (TS22, RNA in situ) PMID:14681479; (TS23, RNA in situ) PMID:16602821; 1 more
- Hdac5: (TS28, RNA in situ) PMID:16602821; (TS23, RNA in situ) PMID:16602821
- Sfn: (TS22, RNA in situ) PMID:14681479
- Stk17b: (TS22, RNA in situ) PMID:16517594
- Adcyap1r1: (TS28, knock-in reporter) PMID:24194600; (TS23, RNA in situ) PMID:21267068
- Crnkl1: (TS21, RNA in situ) PMID:16033648; (TS27, RNA in situ) PMID:16033648
- Lnx1 (ligand of numb-protein X 1): (TS22, RNA in situ) PMID:11922143
- Sesn2: (TS28, RNA in situ) PMID:16602821; (TS23, RNA in situ) PMID:16602821
- Rbck1 (RanBP-type and C3HC4-type zinc finger containing 1): (TS23, RNA in situ) PMID:16602821; (TS28, RNA in situ) PMID:16602821
- Nup50: (TS28, RNA in situ) PMID:16602821; (TS23, RNA in situ) PMID:16602821
- Hdac3: (TS28, RNA in situ) PMID:16602821; (TS23, RNA in situ) PMID:16602821
- Slc25a27: (TS28, western) PMID:19646951; (TS27, western) PMID:19646951; 2 more
- Polr2l: (TS22, RNA in situ) PMID:14681479
- Pskh1: (TS28, knock-in reporter) PMID:24194600
- Epb41l4b (erythrocyte membrane protein band 4.1 like 4b): (TS28, knock-in reporter) PMID:24194600
- Fbxo41: (TS28, western) PMID:26063905; (TS28, knock-in reporter) PMID:26063905; 2 more
- Peli3: (TS28, knock-in reporter) PMID:24194600
- Elavl2: (TS28, RNA in situ) PMID:16602821; (TS27, RNA in situ) PMID:16033648; 3 more
- Fah: (TS22, RNA in situ) PMID:14681479
- Wnt2b: (TS23, RNA in situ) PMID:21267068; (TS22, RNA in situ) PMID:14681479; 1 more
- Ccnb1: (TS28, RT-PCR)
- Ndufs4: (TS22, RNA in situ) PMID:14681479
- AA189760: (TS24, RNA in situ) PMID:15226823
- Efemp2: (TS28, RT-PCR); (TS28, knock-in reporter)
- Gpx3 (glutathione peroxidase 3): (TS20, RNA in situ) PMID:21948268; (TS28, knock-in reporter) PMID:24194600; 1 more
- Slc9a8: (TS22, RNA in situ) PMID:14681479
- Ddrgk1: (TS28, knock-in reporter) PMID:24194600
- Nckipsd (NCK interacting protein with SH3 domain): (TS23, RNA in situ) PMID:16602821; (TS28, RNA in situ) PMID:16602821
- Rnps1: (TS27, RNA in situ) PMID:16033648; (TS21, RNA in situ) PMID:16033648
- Sfxn1: (TS28, knock-in reporter) PMID:24194600
- Pdhx: (TS22, RNA in situ) PMID:14681479; (TS23, RNA in situ) PMID:10568747
- Gpnmb: (TS28, knock-in reporter) PMID:24194600
- En2: (TS23, RNA in situ) PMID:16602821; (TS28, RT-PCR); 3 more
- Brd2: (TS20, immunohistochemistry) PMID:15063089; (TS27, RNA in situ) PMID:15618518; 1 more
- Itgav: (TS23, RNA in situ) PMID:21267068
- Flt4: (TS28, RNA in situ) PMID:16602821; (TS23, RNA in situ) PMID:16602821
- Sarm1 (sterile alpha and HEAT/Armadillo motif containing 1): (TS23, RNA in situ) PMID:21267068
- Cdh9: (TS22, RNA in situ) PMID:14681479
- Zc4h2: (TS23, RNA in situ) PMID:21267068
- Uqcrc2: (TS22, RNA in situ) PMID:14681479
- Sirt4 (sirtuin 4): (TS28, knock-in reporter) PMID:24194600
- Nts: (TS23, RNA in situ) PMID:16602821; (TS28, RNA in situ) PMID:16602821
- Asf1a: (TS28, knock-in reporter) PMID:24194600
- Zfp319: (TS21, RNA in situ) PMID:15618518
- Cdh4 (cadherin 4): (TS22, RNA in situ) PMID:14681479; (TS28, knock-in reporter) PMID:24194600; 2 more
- Slc26a4: (TS23, RNA in situ) PMID:21267068
- Ndufb9: (TS22, RNA in situ) PMID:14681479
- Lrrc8a: (TS28, knock-in reporter) PMID:24194600
- Hck: (TS20, immunohistochemistry)
- Cdca8: (TS21, RT-PCR) PMID:19114063
- Htra1: (TS23, RT-PCR) PMID:15557215; (TS27, immunohistochemistry) PMID:15557215; 3 more
- Atoh7: (TS21, RNA in situ) PMID:15618518
- Snhg1: (TS23, RNA in situ) PMID:16602821; (TS28, RNA in situ) PMID:16602821
- Suox: (TS22, RNA in situ) PMID:14681479
- Tubb1 (tubulin, beta 1 class VI): (TS20, RNA in situ) PMID:19243017
- Ddx39a: (TS21, RNA in situ) PMID:16033648; (TS28, knock-in reporter) PMID:24194600
- Hexb: (TS23, RNA in situ) PMID:21267068; (TS28, knock-in reporter) PMID:24194600; 1 more
- Heg1: (TS28, knock-in reporter) PMID:24194600
- Il6ra: (TS28, knock-in reporter) PMID:24194600
- Eef1e1: (TS28, RNA in situ) PMID:16602821; (TS23, RNA in situ) PMID:16602821
- Dhx58: (TS28, RNA in situ) PMID:16602821; (TS23, RNA in situ) PMID:16602821
- Spcs2: (TS22, RNA in situ) PMID:14681479
- Hoxc10: (TS22, RNA in situ) PMID:9510030; (TS28, northern) PMID:1353983; 7 more
- Zmynd15: (TS23, RNA in situ) PMID:16602821; (TS28, RNA in situ) PMID:16602821
- Actl6b: (TS23, RNA in situ) PMID:21267068; (TS20, RNA in situ) PMID:12368262; 1 more
- Hddc3: (TS28, RNA in situ) PMID:16602821; (TS23, RNA in situ) PMID:16602821; 1 more
- H2-DMb1: (TS28, RT-PCR)
- Rnf227 (ring finger protein 227): (TS23, RNA in situ) PMID:21267068
- Pbx1: (TS20, immunohistochemistry) PMID:27568519; (TS21, RNA in situ) PMID:15618518; 2 more
- Pkm: (TS22, RNA in situ) PMID:14681479; (TS22, RNA in situ) PMID:17626619
- Ube2ql1: (TS23, RNA in situ) PMID:21267068
- Rtl6: (TS23, RNA in situ) PMID:21267068
- Hes3: (TS22, RNA in situ) PMID:14681479
- Gja4: (TS23, RNA in situ) PMID:16602821; (TS28, RNA in situ) PMID:16602821
- Ptprf: (TS22, RNA in situ) PMID:9784606; (TS24, RNA in situ) PMID:9784606
- Sorcs2: (TS22, RNA in situ) PMID:11165493
- Wasf3: (TS23, RNA in situ) PMID:21267068
- Dusp16: (TS28, RNA in situ) PMID:16602821; (TS23, RNA in situ) PMID:16602821; 1 more
- Slk: (TS20, immunohistochemistry) PMID:12480135; (TS22, immunohistochemistry) PMID:12480135
- Sostdc1: (TS23, RNA in situ) PMID:16602821; (TS28, RNA in situ) PMID:16602821
- Tesk2: (TS22, RNA in situ) PMID:14681479
- Epha10: (TS28, knock-in reporter) PMID:24194600
- Pck2 (phosphoenolpyruvate carboxykinase 2 (mitochondrial)): (TS22, RNA in situ) PMID:14681479
- Mbd1: (TS23, RNA in situ) PMID:16602821; (TS28, RNA in situ) PMID:16602821
- Snap91: (TS23, RNA in situ) PMID:16602821; (TS28, RNA in situ) PMID:16602821
- Dbnl: (TS23, RNA in situ) PMID:16602821; (TS28, RNA in situ) PMID:16602821
- Cda: (TS22, RNA in situ) PMID:14681479
- Bcr: (TS28, RT-PCR) PMID:14614146; (TS20, RNA in situ) PMID:19026994
- Eaf2: (TS20, RNA in situ) PMID:14517999
- Abhd8: (TS28, knock-in reporter) PMID:24194600
- Gemin4: (TS26, western) PMID:16236758; (TS27, western) PMID:16236758; 1 more
